# Spindle matrix

Organism: Homo sapiens
Source: Enrichr library Jensen COMPARTMENTS
Set type: proteins located in a subcellular compartment
Resource: http://compartments.jensenlab.org/

Genes (18):
ATMIN, BANF1, CAMKMT, DCTN2, H1-0, H2AX, KIF11, LDLR, LMNB1, NEB, NUMA1, NUP62, RAC2, SECISBP2L, TPR, TTN, XPO1, ZNF207
